Organism: Homo sapiens
Source: GeneSigDB
Tissue: Leukemia
Study organism: Human
Platform: affy_U133A
Source paper: PMID 17760805, SuppTableS3a1

Genes (97):
AC010724.1, NPY, SFPQ, CIAO1, HIC2, ZNF184, MAD2L1, MELK, TCEAL4, PSD3, RFC1, DTL, ZMYM2, RHEB, ZNF217, BCLAF1, RAB33B, KLC2, AC040173.1, SAP30, MEF2A, CENPU, AC000120.8, WEE1, EFNB2,
SMC2, ATP2C1, FUBP1, AMD1, POU4F1, ARFGAP3, BUB1B, FANCI, TSC22D1, MINDY3, EIF1AX, EZH2, SMN1, UBE3A, CDK1, CIAPIN1, KNTC1, NUDT15, RCN2, TASOR2, RAB13, DHFR, MYO5C, PKD2, MME,
CSRP2, SPRY2, GTPBP4, HACD3, RBFA, FHL1, ZNF443, ORC6, GNAI1, KPNB1, CD24P4, HELLS, DLEU2, BARD1, CCNA2, MAPKAPK2, PTPN11, GGH, PHLPP1, MAGOH, DONSON, SCAF4, HNRNPA1, NDC80, IPO5,
SLC25A17, SOCS2, PPP3CC, GMNN, MSH6, SMC4, NUCB2, TAF11, RAD51AP1, RPL23AP1, RRN3, SLC39A8, MCM4, CLIP2, GET1, CCN2, ADGRA3, SLC35A3, TOP2A, ZNF43, NUP54, RBM12B

Signature: Leukemia_Boag07_100genes_pre-BALLvCD19_UP
Supplementary Table S3a The top 200 probe sets differentially expressed in pre-B ALL  compared to CD19+IgM- cells. Genes up-regulated in pre-B ALL  ** The absolute fold-change in expression between the pre-B ALL and CD19+IgM- specimens
